Organism: Homo sapiens
Source: ChEA3 tissue library, prostate
Content: genes co-expressed with the factor in samples of this tissue

Co-expressed genes (300):
UTP3, NOL7, LTV1, PDCD10, DDX47, CHRAC1, CDYL, PSMD1, NIP7, CASP3, RAB7A, CDK7, OSBPL11, LSM6, NOAZFP, RHOA, ABHD5, PSMC1, TRMT6, NIFK, TGS1, CPSF3, RP11-62J1.3, PLCXD2, CLINT1,
DUSP12, UTP15, GAR1, ITGB1P1, POLR1C, LSM12P1, HCCS, PSMB7, VDAC2, KATNA1, ZNF165, TFG, C18ORF21, PATL1, NOL10, KCMF1, PITPNB, WDR75, PSMD14, ZNF622, PWP1, MED10, VRK2, CISD1, NFKB1,
PSMA2, PLAGL2, RPP21, PINX1, CCT4, PUM3, DIMT1, OXSR1, OLA1, NKRF, SEC24B, CD55, PNO1, MED21, EMC7, ASF1A, MFAP1, WDR36, RBM34, RP11-762I7.5, THAP1, MYO1B, TSG101, MPHOSPH6, BFAR,
DTD1, GLA, NUP153, SENP1, ZBED8L, S100A11, CDV3, STAM, TRMT11, SERTAD2, NUBP1, GEMIN5, RAC1, WDR43, SACK1B, PLRG1, PALB2, RINT1, FOXN2, NT5C3A, PFDN1, ZUP1, AATF, GCLM, UTP4,
GORASP2, UTP25, MALSU1, SELENOS, CFAP298, PPP4R4, PSMG1, ITGA2, TXNL4B, SELENOK, TFB1M, TDRD7, SERPINB8, TTC1, YAE1, DUSP14, CCNK, MRPL39, PPTC7, RP11-15J10.1, MTHFD1L, RAB1A, ZNF281, NUFIP1, ZBTB9,
RARS1, NXT1, TLCD3A, BRIX1, TBC1D23, CFAP20, FBXO30, RIOK2, EDN1, COPS4, PCGF1, S100A10, TXN, CD274, WDCP, PUS7, KLHL2, TNFRSF21, LSM1, RAB9A, UTP14A, MPHOSPH10, ZNF184, RBM22, CYSTM1,
CA5BP1, SLC4A1AP, ZNF280C, KIF2A, BCCIP, SMCO2, BZW1P2, MCUB, GOLGA7, NOP16, SAP130, CUL1, PSMB1, PET117, DUSP7, PLAA, DNAJA1, DDX1, PANX1, IWS1, HNRNPDL, POC5, ORC3, RBBP8, CUTC,
MYD88, TM2D2, SLC9B2, ABHD17B, CHIC2, CSTF3, ERLIN1, CEBPZ, CSNK2A2, PEX3, PMAIP1, ZBTB2, ARSJ, TMEM242, CTNNBL1, ELF4, PIGU, TIMM23, MYL12B, PDCL3, MRPS10, OTUD4, ABI1, SPAG1, SF3B6,
METAP1, HERPUD2, GCSAM, TRMT5, SQOR, PSME3, UXS1, RRP36, TMEM126A, ABT1, MET, ALOXE3, SAAL1, HBEGF, OSER1, DPH3, TTC27, VDAC1, JMJD6, IFNE, DGUOK, SRI, EZR, CDKN2AIP, FAM3C,
TXLNG, EBNA1BP2, AKIRIN2, UBLCP1, CLDN1, TWNK, EEF1E1, KIAA1549L, CLIC1, TES, GPAT3, ZSCAN12P1, KPNA4, PLK2, IPPK, MED14, EMC8, IRAK2, SLC20A2, BMAL2, CSTF2, ADK, RIPK2, AC007041.2, MTIF2,
COQ2, SNAI2, SCFD2, SCAF4, DCPH1, FOSL1, RNF7, SRFBP1, CWC22, TXNDC9, COQ10B, PBDC1, TGDS, RMP64, TPM3, PCMT1, HELQ, AIMP1, SEC61G, TMEM60, RP11-603J24.9, DSG2, PDCD2, TOMM34, TNFRSF10A,
NGDN, PSMD6, USP38, SFR1, CDCP1, PPID, PPP2CA, NRBF2, MSANTD3, CYCS, IFNA20P, BAK1, BRAP, IL13RA2, RNGTT, CDC123, YBX1, ZDHHC6, RAP2B, FAM241B, ELP3, NRG1, LYLDT1, DDX50, DHX32

Transcription factor: TBP (TATA-box binding protein)
